Set: Migraine
Species: Homo sapiens
Database: Harmonizome dataset ClinVar Gene-Phenotype Associations 2025
Description: A brain disease that is characterized by moderate to severe headaches, nausea, extreme sensitivity to light and sound and intense unilaterial throbbing or pulsing. (Human Disease Ontology, DOID_6364)
Set type: phenotype
Association: gene-phenotype associations by crowd-sourced curation
Measurement: genetic association by literature curation

Genes (9):
ATP1A2, CACNA1A, EDNRA, ESR1, KCNK18, NOTCH3, SCN1A, SCN5A, TAB2
